# Medial ganglionic eminence cell, Lateral ganglionic eminence

Organism: Homo sapiens
Source: CellMarker 2.0
Tissue: Lateral ganglionic eminence
Condition: normal

Marker genes (1):
- LHX6 (LIM homeobox 6): experiment (PMID 34737447)

Papers: Interneuron origin and molecular diversity in the human fetal brain. Nature neuroscience 2021 (PMID 34737447)
